Rhizomelic chondrodysplasia punctata type 2
Homo sapiens, Enrichr library Rare Diseases GeneRIF ARCHS4 Predictions

Set type: genes associated with a disease
Resource: https://www.ncbi.nlm.nih.gov/gene/about-generif

Genes (200):
ABL1, ACLY, AFG3L2, AHCY, ALDH18A1, ALYREF, ANAPC1, AP2B1, ARHGAP11A, ASCC3, ATAD3A, BLTP2, BTBD1, BUB1B, C1QBP, CAD, CALR, CANX, CAPRIN1, CARM1, CCAR2, CCNA2, CCT3, CCT4, CCT5,
CCT6A, CCT7, CDC25A, CHD4, CKAP5, CLIC4, CLTC, CNOT1, CSE1L, CTNNA1, CTNNAL1, DAG1, DDX21, DESI2, DHX9, DLAT, E2F1, ECPAS, EEF1G, EEF2, EIF3A, EIF3B, EIF3C, EIF4B, EIF4G1,
EIF4H, ETF1, FAM168B, FH, FKBP10, FKBP4, FUBP3, FXR1, GALNT2, GANAB, GARS1, GCN1, GTF3C1, HDGF, HDLBP, HEATR1, HNRNPA3, HNRNPAB, HNRNPK, HNRNPL, HNRNPM, HNRNPU, HS2ST1, HSPA9, HSPD1,
HYOU1, IARS1, IARS2, ICE1, ICMT, ILF3, IMPDH2, INCENP, IPO4, IPO5, IPO7, JPT2, KDM1A, KHSRP, KIFC1, KPNB1, LAMC1, LMAN1, LMNB1, LMNB2, LRPPRC, LRRC59, MCM2, MCM3, MCM4,
MFN2, MLEC, MTOR, NAA50, NCAPD2, NCAPG2, NDC1, NFE2L1, NOMO1, NONO, NOP9, NPM1, NPM3, NRAS, NSUN2, NT5DC2, NUP153, NUP205, PABPC4, PACSIN3, PAICS, PANK3, PARP1, PDAP1, PDCD11,
PDIA4, PDIA6, PES1, PGAM1, PHB2, PKM, POFUT1, PPIA, PPP1CC, PRDX6, PRKDC, PRMT1, PRPF19, PRPF8, PRPS1, PSMD3, PTBP1, PTPN11, PYCR1, RAD23B, RBM12, RCC1, RCC2, RCN1, RPLP0,
SEC61A1, SENP3, SEPTIN2, SERBP1, SERPINH1, SHMT2, SLC39A7, SMARCC1, SMARCD1, SMG5, SND1, SNRNP200, SPAG5, SRSF1, SSRP1, STARD7, STIP1, STT3B, SUPT16H, SYNCRIP, TEAD1, TEAD4, TFDP1, THOP1, TM9SF3,
TNPO1, TOMM20, TRAP1, TRIM28, TSR1, U2AF2, UBA2, UBE3C, UBFD1, UBQLN1, USO1, USP5, VARS1, VCP, VDAC1, WDR3, WDR5, XPO1, XPO5, XPOT, XRCC5, XRCC6, YBX1, YES1, ZNF664
